Transcription factor: BHLHA15 (basic helix-loop-helix family member a15)
Species: Homo sapiens
Database: ChEA3 tissue library, colon
Content: genes co-expressed with the factor in samples of this tissue

Co-expressed genes (300):
C10orf55 IGLV3-19 IGHV1-24 IGLV1-40 IGHV3-43 IGLV3-1 IGLV6-57 IGLV3-9 IGHV3-66 IGHV3-15 IGLV4-69 IGHV5-51 IGLV3-21 IGHV4-34 IGHV1-46 IGLV1-44 IGLV3-25 ST6GALNAC4 IGKV3-20 KCNA3 DEFB4B IGHV3-11 COL23A1 GRB2 MEI1
ETV7 IGHV3-74 IGKV3-7 IGLV1-47 TPST2 SPRR2A IGHV1-69 IGHV3-48 IGHV3-30 DERL3 FKBP11 IGHV3-23 IGFLR1 IGHV1-18 IGKV3-11 EAF2 TICAM2 BATF CXCL16 IGHV3-13 CCR10 CMTM7 PRDX4 IGHV1-69-2 IGKV4-1
IGLV1-36 IGHV3-49 IGKV1-39 MTDH ZBP1 EBI3 CYTIP BLVRA IGHV4-31 DEFB4A SRPRB CCN4 IGKV3D-15 BID IGLV2-8 IL3RA CRELD2 AC004987.10 DNAJB9 SRD5A3 IL22 CEBPB XXBAC-BPG246D15.9 CH17-212P11.8 RP11-428O23.1
MRPL52 POU2AF1 ABHD8 IGLV7-43 IGHV3-21 RP11-262H14.5 IGLV3-10 RP11-79P5.10 GNG10 IGHV4-28 IGHV1-2 PSMD8 FASLG MAGEH1 C2CD4A ELL IGLV2-11 SH2D1A ANKRD30BP3 VAMP5 LSM7 SNURF IGHV3-73 NELFE JOSD2
RP11-302M6.4 BLOC1S4 CCL17 CDK9 SNAPC2 GZMK NOL7 PET100 MCUB BORCS8-MEF2B IGLV8-61 RP11-977G19.10 C1orf122 FECH SSR3 SNU13 UBE2L6 DDX49 C19orf53 F8A3 SYVN1 PRR16 SNX8 RPUSD1 RGS10
MAPKAPK3 TXNDC15 IGHVIII-20-2 ANKRD54 RP11-196G11.1 PTPN7 UBE2E2 CARINH SNPH AC121251.1 CLEC1A TMEM185B TM9SF1 CD52 HGF AC104532.2 SPATA2L AD000671.6 CH507-9B2.1 IGKV2D-29 IGLV7-46 COPE LAG3 TRABD SNRNP40
IGKV1-27 CTD-3222D19.2 DAD1 IFI35 SMOX PSMB9 IGLV9-49 RP1-43O17.1 SLC29A3 WDR83OS SPRR2E IGHV1-45 IGKV2-24 CENPM MIF ZNF706 IGKV3D-7 UBASH3A VWA1 RAMP2 SURF1 TIGAR SPCS3 YIPF2 IGKV2D-28
IGLV5-45 FUNDC2P2 POGLUT2 SEC11C CARD19 PSMD10 TSPO DR1 RTRAF DOK1 GNA15 PLPP5 CD40 KLHDC7B DCPS TRAV2 BACC1 MRPL12 TSSC4 FOXP3 MIF4GD PIN1 C4BPA IGHV3-7 TBC1D31
PBX4 TPGS1 IGKV3D-20 PSMB8 NAA38 B3GAT3 UFM1 FKBP2 ZNF691 WDR91 JMJD8 RAB33A DGCR6L LRRC24 ADPRH KGD4 POMC RP11-169L17.5 CYTH1 CASP5 CD38 RSAD1 R3HCC1 PAPSS1 MTNR1A
TRAV8-6 CPSF4 LOXL1 IGHV3-33 DTNBP1 ADAM15 HAUS7 ANTKMT YIPF5 COMMD7 FOLR2 PML RNF146 PIK3R2 TNFRSF13B SEMA3F P2RY6 IFIH1 CDPF1 PRPF19 CDK2AP2 SERPINH1 ZNF672 TXNDC11 UBE2L5
RTEL1 GARIN5A RNF144B SBNO2 USF1 CCDC167 UBL4A IGLV3-24 MED16 C1orf162 GGTA1P UBQLN4 NDUFB6 TRAV27 TXNDC17 IL15RA SERTAD1 ZNF232 RBX1 SLC10A3 MS4A4A OLFML3 BOLA3 CTLA4 TRBV7-2
ABCC11 SLPI CD74 RP11-259G18.1 NDFIP1 SAMD11 TNFRSF4 POLR2I RNASE6 MIEN1 IGHV3-72 ZNF771 FXYD5 BABAM1 SNRPG SGMS1 POMK TOP3A GGT5 RP11-20I23.3 CARD16 UQCR11 BRK1 PIGF BLOC1S2
